# auditory bulla

Organism: Mus musculus
Source: Alliance of Genome Resources curated wild-type expression
Aspect: anatomical structure

Genes expressed here (1):
- Muc5b (mucin 5, subtype B, tracheobronchial): (TS28, immunohistochemistry) PMID:28294161; (TS28, knock-in reporter) PMID:28294161

Identifier: EMAPA:37433
Parent terms: part of ear
